RNA-binding protein and cell line: QKI K562
Species: Homo sapiens
Database: ENCODE eCLIP, as collected in the RBP Gene Set Collection v1.0
Content: genes whose RNA carries reproducible eCLIP peaks of the protein in the named cell line

Bound RNAs (1282):
TFPI, PCCA, STAT5B, TWSG1, PARD3, WDR43, DOCK9, LRBA, PHACTR4, NIPAL3, ERP44, NPAT, TCF12, UBE2K, PRKDC, APAF1, IGF2BP1, SPCS3, NAP1L1, CPED1, CENPP, SPPL2B, CHD3, HNRNPA1, PSMD5,
RNU6-33P, B3GALT1-AS1, BCL2L11, SKA2, HPRT1, SLC6A6, LINC00355, CSNK1A1, TMEM181, ST3GAL4, ZSCAN30, FANCB, PIP5K1A, ATAD5, EFR3A, HS3ST3A1, MARK3, OTULIN, RTN4, ZNF37A, MTND4P12, BUB1, LINC02484, OTUD4, RPS24,
AHCTF1, WDFY2, NAPEPLD, ZNF652, NEMF, WARS1, NR6A1, ARID1B, RALBP1, G2E3, ZNF718, ARGLU1, MKLN1, SUCO, PAPOLA, OSTM1, YEATS2, RGL2, KCNC3, DNAJC1, ZFPM2-AS1, RNU6-31P, CPPED1, UHRF2, SPEN,
CLYBL, SEPTIN11, ADAMTS14, MYB, FHIT, CHCHD3, TAS2R14, METTL9, USP48, PRDM2, UBR2, SEPTIN2, MALAT1, CAPRIN1, CENPA, TJP1, CEP57, EXO1, NFIA, SLC25A17, RBM17, TLN1, RNU6-6P, HPCAL1, ST7-OT4,
KLHL5, PPME1, LRRC57, AURKA, SMARCAD1, AQR, ATP13A3, TMEM209, MAP2K1, NF1, SORT1, PRC1, OLA1, JAK2, SDHA, MACF1, ALDH18A1, FLVCR1, CABIN1, CAPN10, SCFD1, PIBF1, VPS45, PTPRC, CCDC144NL-AS1,
RYK, PLEKHA5, DAPK1, POM121C, BET1L, TPM1, PAIP2, CCDC102B, CUL1, MTHFD1L, PHKB, RNU6-9, ANKMY1, NACA, ACSM3, DLEU1, CRBN, SNX13, CPEB2, ARF4, ENOSF1, CAPZB, LYN, DENND1B, BCL10,
LIN28B, MEMO1, ZNF117, RAB7A, USP19, STT3A, KMT2E, MTATP6P11, ANKS1A, FNDC3A, DHX15, RPRD1A, MAGI1, ERO1A, WDPCP, MTCO2P12, ABL2, RNU6-36P, ASCC3, ARHGEF6, MTND5P11, KATNBL1, HMGN1, TENT2, HERC1,
EXT1, RNU6-7, MCTS1, ATAD2, GLG1, WDR75, KMT2C, KMT2E-AS1, LYSMD3, RERE, ITGAV, LINC02882, IQSEC1, LTBR, HMGCS1, PPP6R3, MACO1, VPS13A, LIMS1, RIPOR3, WTAP, LARP4B, VEZT, LSM3, CHD8,
CCAR2, QKI, AGO2, CRYBB2P1, SF1, OBSCN, KLHL20, MAP4, NUF2, LINC02566, MEAF6, LCORL, SSB, PRP4K, ZNF595, PKP4, ATP11B, ESYT2, NIBAN1, AHI1, FRYL, HMGXB3, MARCHF3, H2BC15, RPS6KC1,
CAMKMT, PTK2B, ZNF326, NEAT1, DOCK8, MAP3K2, SFPQ, NCOR1, SLC25A21, PDK1, TPX2, PIK3C2A, PPP1R11, ABHD5, MPZL1, UBR1, CEPT1, ZNF12, CD58, KANSL1, MAGI3, KDM5A, ATF7IP2, BMP2K, MTND2P28,
TSG101, METTL15, FUBP3, DYNC1H1, FAM120C, NCOR1P2, TPP2, NR2C2, DTL, SCLT1, PRKRIP1, ZDHHC14, SLC25A36, P4HA1, PSTPIP2, OCRL, ANKRD10, SAMSN1, CDC42BPA, TSC22D2, VCPIP1, PPWD1, PURPL, CBLL1, BRAF,
TMEM14B, CD2AP, LRPPRC, SNAP23, DBT, HSPA4, TNKS2, ASAH1, COG5, PTPN12, SUCLG2, PPM1A, VDAC2, ETNK1, IPO11, USP6NL, SESN1, RIF1, ROR2, GLYR1, IGF2R, UBP1, GAB1, TTK, AAK1,
DPY30, PPP2R5C, NAMPT, NUTM2B-AS1, PDE3B, TOGARAM1, KLHDC10, DCLRE1A, ZNF138, NUCKS1, YTHDF3, UBE2W, COX7B, GNPAT, UHMK1, GARS1, PARG, SKA1, XBP1, PYDC2-AS1, RELN, RNU6-2, TCAF1, KIAA0319L, USP24,
XRCC5, PRR16, FAM199X, ROCK1, ILRUN, NR3C1, ECHDC1, SPAG9, HECTD1, FBXO8, RNU6-271P, FANCC, SCAF8, UQCC1, SUSD1, OXSR1, C18orf54, EFCAB14, UXT, DHX9, CLDN12, TXNRD1, CCNL1, USP25, RUNX1,
CEP290, BUD23, AKIRIN1, KIF13A, MICA, SNRNP40, MIR3667HG, INPP5A, RFC3, TULP4, CYB5R4, DCUN1D2, LINC00470, CNOT4, SGMS1, RO60, APOBEC3C, ANKRD12, HADHB, CCNC, DYRK1A, FBXO17, KDM2A, AUH, CTNNAL1,
PJA2, PKN2, TNFAIP8, ZNF721, PDE4DIPP2, SREBF2, TAOK1, HNRNPD, COPG2, DCAF17, TLK1, CRTC3, USP14, C14orf93, CTNNA1, TMEM263, MTF1, SBF1, RAB3GAP2, NCAPD2, LINC01029, MGC4859, ZKSCAN8, FER, FAM13A-AS1,
PRPF40A, MRPL34, PDZD8, IKBKB, TMEM39A, RAP1B, LINC02609, PUM2, USP10, LINC02754, PICALM, SBNO1, CPSF6, OPA1, MBLAC2, AGPS, CA5BP1, FAF1, MAPK6, TMEM63B, LINC-PINT, UBR5, UBE2V2, UCA1, ZYG11A,
GART, CREBBP, VAPA, NET1, ADGRB3, DMWD, RFC1, MESD, SMYD3, NDUFS6, RPL7A, LINC01203, ZNRF3, ZBTB44, UCHL5, ZMYND8, ITCH, SOS1, DCAF10, WDR27, VAPB, HNRNPA2B1, NEK7, VPS26A, SEC31A,
ERBIN, VPS13D, TSNAX-DISC1, PEAK1, OR51B5, CAB39, GPSM2, MIATNB, NASP, ANKIB1, AGFG1, NUDT4, RAD51C, SNIP1, COP1, RNU6-46P, ATR, PSPC1, BISPR, CHD9, CLASP2, ATP1B3, CA5B, ZNRF1, CERS6,
SMARCC2, CBLB, MNAT1, LMBR1, LRIG2, ZNF148, CD47, ST7, TBC1D32, PDLIM5, PMP22, LINC00630, GULP1, ADAT2, INIP, CEP44, LRRC8B, TRAPPC8, BRIP1, ASH2L, PRMT3, PHKA1, OPN3, ABCB10, SNHG4,
FRRS1, ANK3, ADD2, ADAMTS6, DVL3, DHRSX, PRRC2C, ELOVL5, RYBP, FDFT1, GAB2, GTF2I, NOL10, GCN1, ANAPC4, SPRED1, PPP3R1, SREK1, USP32, SMC4, PDCD6, RTTN, TBPL1, SERINC1, SMCHD1,
KDM4A, DMTF1, MAP4K3, NFE2, PTPRA, ZNF184, SETD5, SRPK2, WDR37, THAP6, MND1, ANO10, DDX46, MED27, CANT1, ZNF644, PIK3CA, LINC00534, MMADHC, DENND5B, COMT, NGLY1, WEE1, ARFGAP3, CDK17,
EIF4EBP2, BMPR1A, MITF, FNBP1, MBD5, FANCM, STIM1, SLC17A5, HOOK3, SOX2-OT, HSD17B4, ATF2, CERT1, DPH5-DT, PTK2, PPP2R5A, DDHD1, TPST2, TESMIN, CSPP1, KIF7, AGPAT3, ASB3, TMEM59, NCAPG2,
ORC3, ARHGAP11A-SCG5, EP400, IGF2BP2, GPC5, MON2, LINC01748, IFT122, CENPK, CAPRIN2, KDM5B, CTDSPL2, LUC7L2, ACADM, NDEL1, CAND1, DNAJB4, SENP1, HMGCR, ARL15, NUP214, C6orf89, TPR, ZNF555, MTND4P32,
CDK19, HEATR1, ANKRD13C, MATR3, TDP1, EPB41, GLS, PRKCA, TXNDC16, FGFR1OP2, RNPC3, NFAT5, HIPK1, LINC01446, TTN-AS1, FANCI, ADIPOR2, CUL3, MSMO1, GOLIM4, ZEB2, KIAA1958, FLNB, TUSC3, L3MBTL1,
STRN3, TNRC6A, MAP3K4, YWHAZ, SNX2, DNAJB11, VPS54, PPP4R1, RAD18, TRIM27, MAP3K7, SH2B3, PARAIL, ACIN1, ANKRD17, SS18, DCUN1D4, LINC01090, TASOR2, CRLS1, ATP2A2, SLC71A1, UBE2Z, TFG, STXBP2,
RIC1, KCNJ6, ATP11A, ZFAND1, ZNF587B, HSPA4L, FCGR2A, MYO9B, USP15, RNU6-45P, PCGF5, NSL1, RNF217, GPR75, CEP350, U2AF2, GIPC2, AIG1, DSCR4, ARL5A, LSM1, ARID4B, PPHLN1, MAML2, MAD2L1,
SHPRH, NLK, URI1, EHBP1, KLRA1P, PEX14, PHIP, RNF13, LINC01036, ZNF124, XPOT, ANKRD26, FAM193A, RNF38, DARS1, TVP23C-CDRT4, ZNF451, RBM8A, EIF2S3, KIF18B, FBXL20, RAB14, RNU6-4P, ZCCHC8, ELAPOR2,
ZNF746, AGAP1, CSDE1, DNHD1, MOB1B, DAD1, THUMPD2, STXBP5, SSBP2, RAI14, TASOR, SRP54-AS1, RASA2, SPIDR, DMXL1, FBXO11, MAPK8, HSF2, MPHOSPH9, MED13L, WDR26, SON, NFATC3, PHF2P2, SMARCC1,
ADK, UBE2E1, UBR3, KMT2A, GNA12, TCERG1, CA8, LARP4, MIR3681HG, UGGT2, CSNK2A1, ITPRID2, GP6-AS1, KLHL23, CMSS1, EPC1, ADAM10, VWDE, ASXL1, ZC3HAV1, KIF2A, TET1, MTCO3P12, GABRE, KPNA3,
ZFP91, ANAPC5, RIPK2, ACSL4, COPB1, SIMC1, BEND7, ATL2, CCDC47, APC, PRKCB, CCDC26, AGAP3, BCAT1, GTF3C1, OIP5-AS1, USP12, PCBP2, BORA, STARD9, TMEM126B, COMMD3-BMI1, XPR1, ANKRD28, CLCC1,
MGME1, AP3B1, ERH, PRDX6, ZFAND3, CEP295, NUP62CL, SLC11A2, MYSM1, TNPO1, NCAM2, NUP153, CCDC91, PPIP5K2, ZSCAN26, CHD6, ZNF518A, ANK1, RBM6, FANCL, ECT2, CCT4, ACBD3, GOLPH3, CLCN3,
TXNDC12, RBM33, PCM1, NAE1, LINC01608, HBS1L, CNOT2, REDIC1, ANKMY2, STAG2, CANX, EPC2, INTU, GALNT7, CCDC88A, FYB1, TTC27, BPTF, TTC21B, EPB41L2, LYRM4, ADSS2, CCDC18, CENPE, PIGN,
ABCC4, ACAP2, MSI2, SCD, ASPH, METTL2B, BLTP3A, NME7, OSBPL8, KAT2B, RCOR1, PUM3, LINC02511, RNU6-39P, CHML, NAP1L4, DNM2, MTDH, SUZ12P1, RAD54L, ST3GAL3, OSBPL9, ZNF189, HIF1A, ADAM17,
ZCCHC17, CMC1, XPO7, TENT4A, CAPZA1, DNAH14, YTHDC2, YES1, PAPOLG, UBE4B, HELZ, CDC73, WDSUB1, MVB12A, ABCC5, HMBOX1, MBNL1, ACTR2, DANCR, PCDH9, VPS13C, MPHOSPH10, IARS1, ANTXR2, SFSWAP,
SLMAP, UBQLN1, SLC30A6, CEP70, AFDN, NUP107, LINC01355, BZW2, NDUFA5, RNU6-1, SLTM, FAM13A, FMC1-LUC7L2, CAPZA2, RARS2, MRPS10, PKIB, OGA, PHOSPHO2, MCU, MTX2, INSIG2, PRKCQ-AS1, CLIC4, JARID2,
NSD3, UBE3C, ZNF385A, PRKX, RANBP9, RNU6-12P, TOP2B, HNRNPK, RAD54B, TMEM165, BLOC1S6, FCGR2C, REV3L, THOC2, PPP1R12A, LTBP4, MTCO2P19, CD164, HNRNPU, RAPGEF2, SH3GLB2, PSME4, ZNF638, STAU2, GCC2,
PIKFYVE, ZNF654, ZSWIM6, PRR14L, ABL1, SIRT2, KDM6A, AKAP9, DDX3X, DRG1, KRIT1, EPRS1, CCDC14, SLF2, MARCHF6, PTDSS2, CNST, BTBD1, RPRD2, WNK1, MTATP6P2, HBG2, ALG13, TCF4, HAT1,
VPS26C, DCAF6, SUPT3H, GALK2, MICAL2, ATXN2, FMR1, XACT, ZNF10, TBC1D22B, ZFP91-CNTF, CSMD1, RPS6KA3, PLD5P1, NCKAP1, RNU6-44P, SVIP, USO1, PSMB2, MIR223HG, ZNF800, SEC22A, ADGRV1, CNOT1, XPO1,
SLC38A4-AS1, ATXN7, SMC6, LINC01194, ADD1, DSTN, RAB8B, GMCL1, BLTP1, UBE2D3, XIST, EXOC6, TGFBR1, SMYD2, TADA2A, LRP12, INTS6L, LSS, TTC17, PDCD6-AHRR, PITPNB, CKAP5, ZMYM2, FAM13B, INTS13,
DNAJC6, EZH2, ARHGAP11B, NUMB, ACACA, PTGR2, SLC19A1, SCFD2, PSMD12, KRAS, STRIP2, ROCK2, MBOAT2, LEPR, STRBP, GABRG3, TMEM9B-AS1, FAR1, GORASP2, MAN1A1, CNOT6L, ERCC1, MRE11, TEX15, CNIH1,
NBEAL1, RAP1A, RAB27A, PRORP, VCL, SLK, PRH1, BMI1, PEA15, AKAP19, MIR3171HG, RFX3, C4orf33, SCAND3, CALU, MTMR10, BICRAL, TMEM242, DNAJA1, LNX2BP, ZFP1, MACC1, EPB41L5, CWC22, RAB5A,
ZMYM6, PCMTD1, VIRMA, BACH1, ARHGAP11A, PDSS2, HECTD4, SSX2IP, ARB2A, USP34, PHTF2, DCAF13, AGRN, XRN2, EMC10, FAM91A1, BIRC6, UBA1, LINC02476, ABCA11P, RAPGEF6, TRIM33, DHX29, CELF1, ENTPD1-AS1,
TBC1D31, MICAL3, ZNF442, SELENOT, SSBP1, JMJD1C, VPS41, DENND1A, ANKRD11, DLG1, TRMT10B, PLCL1, ZCCHC7, IMMP2L, RAD51AP1, IBTK, XRN1, KLC1, TSNAX, DHFR, VWA8, RGS5, SCHLAP1, MTATP6P1, NSMAF,
NUCB2, MOV10, TMEM161B-DT, TBL1XR1, ZNF394, NNT, MAP2K5, CASS4, LRRC3, SRPK1, SFT2D1, MBNL2, ZDHHC21, RBM28, RBM27, SNX9, GPR35, ARFGEF2, FLJ46284, RNU6-42P, LNPK, JPX, RELCH, KCNQ5, RNY4,
RNU6-25P, CD46, GPATCH11, CR1L, GPD2, DVL1, SAMD4A, MTCO3P11, POT1, FAM120A, ZKSCAN1, LINC01524, DGCR2, AGPAT5, NDFIP1, SPC25, POLA1, U2SURP, LRRC8D, CAV2, SETD2, TTF2, KIF1B, TVP23C, LEMD3,
DENND4A, NBPF12, AKNAD1, THOC1, RICTOR, CDKAL1, HP1BP3, TMEM161B, PALS2, ANXA1, CYB5B, CDYL, ELL2, TFAM, TENM1, GATAD2B, COG3, DMXL2, FYRD1, WDR70, KIAA0232, METTL17, SLC7A11, ZNF292, TRPM2,
PCMT1, LYPLAL1, ZFP30, NSRP1, CEP152, LINC02506, UIMC1, SLX9, GNAS, SELENOF, FUBP1, RNU6-13P, MTND1P11, ATG4A, ICA1, NFATC2IP, PTPN1, RB1CC1, MIAT, ARL1, PLEC, HNRNPH1, EPIC1, TGOLN2, LINC02864,
CHD2, ECPAS, QRSL1, YAF2, ARL5B, TMEM116, ARHGAP6, SPTLC2, ORC4, PPP2R2A, WAC, TRIM58, ETV1, SH3GL3, BICD2, ERV3-1, NBAS, PAFAH1B1, DENND4C, PGM2, BRWD1, STEAP1B, ELOVL6, ATP9B, SELENOI,
TNPO3, PDE4DIP, ARHGAP12, ACBD6, ACVR1, GLUD1, NPRL3, PPIL1, TFB1M, GOLGA4, ZNF420, NAA15, VPS13B, ASH1L, CDK5RAP2, DHX36, SLF1, DENND5A, RNGTT, PPM1B, SLC31A1, ZNF215, RBM39, USP24P1, HBE1,
ARMC10, SDCCAG8, BAZ2A, PDCD6IP, GCFC2, RNU6-32P, RNU6-37P, NBPF14, LRCH3, NFXL1, SIK3, KDM1A, PPARD, UBE4A, UBE2N, ATP5IF1, ZFPM2, SYMPK, ARHGEF12, HAUS6, RREB1, USP3, XRRA1, CALM2, NUP133,
FXR1, PAN3, PFKFB4, TTC3, NBPF11, PRR4, OGT
